Factor: MNT (MAX network transcriptional repressor)
Organism: Homo sapiens
Source: ChIP-Atlas target genes
Method: ChIP-seq peaks within 1 kb of the transcription start site, averaged over public experiments; at most 1,000 genes are listed

Genes ranked by mean peak score (1000):
WIPI1, EXOSC5, BCKDHA, THAP5, DNAJB9, GET4, HBP1, NDUFAF6, CCNE2, CRY2, USP2, OSER1, RPUSD4, SIRAL1, FAM222A, FBXO32, TOR1A, SLC25A26, PDPR, BCAS3, PER2, IPO4, LRP2BP, ANKRD37, MCM7,
AP4M1, UTP25, CDK4, TBC1D15, SGTA, AP3D1, G6PC3, CTSF, PLD6, NR1D1, EIF4EBP3, OSGEP, APEX1, DERL3, MXD3, METTL1, EEF1AKMT3, TRAPPC6A, BLOC1S3, RIDA, POP1, NRAS, SCFD2, TIGD2, CREBRF,
UNG, KAT5, SUPV3L1, RAD9A, NPM1, NR1D2, NKIRAS1, CNNM2, CENPF, ABCF1, PINX1, SLC12A9, NR6A1, TAF4B, UBA52, PNPLA7, TXNIP, SIRT1, CNPY3, UBE2B, CDKL3, LAMP1, CCDC86, NRL, DCAF11,
SPRYD4, CLCN7, NME1-NME2, NME1, JUNB, SLC4A2, URB1, ARRDC4, SETD6, PSMD9, HPD, CRNKL1, CFAP61, EEF1AKMT4-ECE2, EEF1AKMT4, ALG3, HSPBAP1, FBXL20, UCKL1, NUCLEOLIN, CRY1, CHST12, TOP1, KLF16, INO80,
NOL7, TBC1D17, AKT1S1, FLAD1, HTR5A, MNT, UBE2Q1, ZBTB10, MEA1, KLHDC3, B3GAT3, LRRC56, RSF1, AAMDC, LONP1, CATSPERD, IARS1, THOC5, SLC49A4, TSN, KHDRBS1, DHDDS, NOL8, CENPP, TFB2M,
CNST, AEN, SYT5, TAF12, UBFD1, EARS2, UBAP2L, LTAP1, COQ8A, DHX40, PNO1, TBCEL-TECTA, TBCEL, ILF3, PC, RPAIN, NUP88, FBXO25, YPEL5, PSME3, EMC2, ERCC6, RNMT, MIMS1, AP5Z1,
MRPL45, TPD52L2, LZTFL1, DPH2, DDX42, CCDC47, WASHC2C, TRMT6, MCM8, SNRPE, CUTA, TWNK, MRPL43, JMY, DHX33, MAP4K1, EIF3K, AGFG2, PDE4A, CNOT4, DUS3L, NEMP1, CCDC61, RECQL, GOLT1B,
GNL2, TEF, AKR1A1, PPRC1, TMEM116, ERP29, MTHFD1L, KDM4B, PRMT1, WEE1, REXO2, RHEBL1, NAT10, RPSA, TBCB, POLR2I, ZNF292, SLC39A11, PBRM1, GNL3, PRKAR1B, PTDSS1, MTERF3, TRMT2A, RANBP1,
CKMT1A, MCCC1, POLR3E, RAPGEF3, LDHA, MAN1B1, SLC35H1, DDX18, DNAAF8, ANKS3, ATP6V0D1, NOP14, GRK4, IFT38, WASHC2A, ZSCAN2, TMEM186, PMM2, WDR81, RRP12, PMS2, AIMP2, PIP4P1, CKMT1B, GOLGA5,
LARP1, MFSD1, LAP3, LTV1, ANGEL1, LIG3, SNX8, RRP9, PARP3, SLC25A38, CCNG2, NAPA, KLHL24, CRELD1, ANKRD12, ZNRF2, TPRG1L, COPS7A, SCAP, MTHFR, CLCN6, ATIC, URB2, TAF5L, MYBBP1A,
ISG20, COMMD8, FAF1, MDN1, KLHL18, KIF9, MBTD1, GID4, ATPAF2, VPS11, NLE1, SLC35B2, WDR26, NOL10, CLK2, NTMT1, PHB1, DHODH, SHC1, RMND1, CKS1B, DCPH1, IPO13, RAD23A, PTPRS,
MINDY2, MARCHF8, SPAST, KBTBD8, SLC20A1, MXD4, PPP1R13L, POLR1G, RPF2, FASTKD4, ZNF771, RSL1D1, BNIP3L, PCOTH, MIPEP, UTP4, DERPC, CHTF8, HEXA, UQCC4, GTF2H3, EIF2B1, BAX, SERF2, ATP5MC1,
MYDGF, POLR3D, DYNC2I1, ZNF26, UTP18, NPAS4, NOC4L, DDX51, PIGW, MYO19, MTRFR, PPAT, PAICS, DIAPH1, UBIAD1, PAK1IP1, C6orf52, ZC3H10, QTRT1, SLC2A4, PPP1R11, CLN3, SLC33A1, MICAL2, HIF1A,
DIMT1, CLN6, HPS5, GTF2H1, FUNDC2, SOX12, ZCWPW1, MEPCE, ZBTB9, NOP16, HIGD2A, EIF3B, HERPUD1, HINFP, UBR5, HOXC13, HM13, PES1, FBXW8, RRS1, CCNDBP1, OSBPL2, PNPT1, RORC, ZNF778,
RNASEK, SLX1B, SLX1A, BOLA2B, BOLA2, SFXN2, ARL3, EIF4A1, SELENOH, INSIG1, EPOP, CFDP1, PSMB10, KLHL12, YARS1, S100PBP, MON1A, EIF4B, GNAT2, AMPD2, TRMO, RALGDS, IFRD2, XRN2, MCRS1,
CLP1, GOLIM4, FRAT2, RPL27, SRD5A1, PRPF3, ODF2, GEMIN8, ALDH18A1, IFT172, ABCF2, DACT3, BOLA2-SMG1P6, NOL6, EBNA1BP2, CFAP57, PABPC1, SLBP, TSACC, CCT3, ZBTB40, DVL2, MRPL40, HIRA, DFFA,
ERI1, NDUFAF4, KLHL32, CCDC107, HES4, MVK, RRP1, SLC60A2, CCT2, ZNG1E, ZBTB49, LYAR, SCAMP3, VPS18, DBP, CD63, ZNG1C, CCDC9, SEC14L1, ATAD3B, PITX3, PRPF6, NR4A2, QTGAL, TRMT61B,
USP36, NEURL2, CTSA, HES1, VARS1, CMSS1, CAD, XPO5, POLH, RIOK1, CAGE1, ASPSCR1, KICS2, CRCP, EIF2B3, RTL10, GNB1L, VPS33A, SNRPA, ACTMAP, ULK4, ISOC2, TNFRSF21, ALG8, SENP2,
PFDN4, ACVR2B, ZNG1F, PTGES2, QRICH1, NUP214, CCDC124, POLR1B, SELENOS, TK1, SLC2A8, SNX5, MGME1, CD320, RIMOC1, BIRC5, SLC25A32, DCAF13, EPB41L4B, ATG2B, NAMPT, EIF4G1, HSPE1-MOB4, HSPE1, HSPD1,
CCND3, PPP2R3B, RRAGC, MRPS21, PDE8A, FNIP1, CCDC28A, POLE3, C9orf43, TUBA1B, HSPA9, ATP6V0E1, CRKL, RNF38, DCAF4, ARB2A, CIART, MED11, TBL1X, AIRIM, INPP5K, RAD50, WDR43, SSNA1, ANAPC2,
TBC1D30, GNS, NAA38, CYB5D1, PYCR2, CD164, NDUFAF5, ESF1, PFKFB3, NME7, BLZF1, ZNF84, TMEM248, MSL2, TRIM37, CABIN1, MAD2L1, SGO1, SPNS1, NCBP2AS2, NCBP2, STAT1, PLK3, GMCL1, NEU1,
DHCR7, DEPTOR, MRTO4, EMC1, ZNF202, HSPH1, DYM, LIN52, ALDH6A1, NAA25, AOPEP, NTAN1, PPAN-P2RY11, PPAN, PPIL1, KDM4C, RNF166, CTU2, RPIA, TRAPPC2L, GALNS, MZT1, BORA, EIF5A2, SECISBP2,
GTF3C2, VMAC, NDUFA11, NFX1, TMEM222, RITA1, DDX54, MAX, MRPL15, NECAP2, HERPUD2, YBX3, COX14, MATR3, NOP2, ZNF239, CCDC146, PAAF1, COA4, PNPO, ACOT7, THNSL1, PRKAR1A, DUSP23, TELO2,
RABEPK, DBI, C2orf76, MAFF, MARS2, GAR1, SLC25A10, COMMD9, ZNF408, ARHGAP1, RNF145, FBXO5, DYNLT4, P4HB, BTBD19, HNRNPDL, ENOPH1, FDFT1, LYRM4, FARS2, USO1, LZTR1, DYNLL1, ACY1, STMN1,
ABCB10, UBE2F, IMP4, VMA22, KCNH4, PWP1, RNF44, IFT140, KIF20A, BRD8, MRPL24, OSGIN1, CDKN2D, CYCS, PDK2, BRWD1, ZNF593, C1orf232, SUGP2, ARMC6, CRAMP1, ZNF529, TIMM44, PLK1, WDR3,
GDAP2, MRPL3, ZNF497, TMEM150A, RHEB, UQCC5, ATG5, EIF4H, POP7, PAIP2, MTHFD2, SLC25A40, DBF4, TSTD2, NCBP1, TMEM97, ADCK1, LRWD1, ALKBH4, UTP15, ANKRA2, GTF3C4, DDX31, USP32, MRPL27,
EME1, TRUB2, COQ4, MCOLN1, BAHCC1, EIF2S1, ATP6V1D, WDR62, THAP8, GTF3A, PNKD, AAMP, SLC35A5, FOSL2, ATG3, CCDC24, CEMP1, SURF6, HERC3, CFAP20, PHKG2, KNOP1, PPA1, NMRAL1, HMOX2,
E2F1, KIF23, UBN1, GLYR1, RACGAP1, GTF2H4, PUS7, VMP1, PTRH2, RBM48, PEX1, AMZ2, NET1, LOC101928764, MAT2A, TMEM33, SLC27A1, STX2, PGBD5, CCNB1, IPO7, NUP35, ZNF250, WDR4, TTC27,
SMIM12, NME2, INTS1, WDR5B, ZZZ3, TSFM, KMT2D, DNAJC16, THRAP3, TIMM10, CFAP298-TCP10L, CFAP298, RBM28, REXO1, KCNK5, HNRNPA1, CBX5, LOC100289561, RPS6KA5, DGLUCY, DAZAP1, WDR46, PFDN6, RUNDC3B, BARHL1,
ZFPM1, WDR77, ATP5PB, ADK, SLC25A13, BCL2L11, DDX10, MSTO1, POLR1E, SCAF11, NARS2, CDK7, ZBTB35, VTA1, NMBR, SFT2D3, RRP15, DHX34, IST1, PUS1, ERLIN2, SPPL3, TIGD5, EEF1D, GPSM3,
HACL1, BTD, ERLIN1, ATP6V1C1, DEFB116, DARS1, SLC25A33, RPP40, EIF2AK1, TBC1D16, CCDC40, TNPO2, NEK2, HNRNPL, METTL26, CARS1, PAFAH2, ANAPC5, PARL, CHMP4B, TM9SF4, DHX37, PGP, UBAP2, THAP7,
IGSF9, MXD1, PPIA, UVRAG, SLC35D4, HAGH, FAHD1, GPR146, SLC38A12, NAT9, ATP6V0B, ALDH4A1, NOC2L, TFDP2, GARS1, SMARCC1, QTRT2, CCDC191, PDIA4, ADAT1, SLC19A1, TSSC4, USP20, C9orf78, TXNDC16,
GPR137C, DUSP28, ANKMY1, SYNRG, SUMF1, AP3S1, IFNAR1, PLD3, C19orf47, NIP7, COG8, PACRGL, RFX5, SLC25A16, FOXJ3, PI4K2A, ABCA1, C19orf48P, CIC, PET117, KAT14, CEP162, AMDHD2, SFXN4, CD55,
PNPLA8, GIPC1, SNAP29, PI4KA, DUSP10, PPIL2, CISD1, ELAC2, SCAND1, MAT2B, NHP2, GTPBP10, HSP90AA1, ZNG1B, MED20, BYSL, RCCD1, XYLB, UNC93B1, ATAD2, SETD4, URI1, MRPS18B, STX4, YBX1,
ADSL, MAK16, BIRC6, TCF25, POC1A, LAMTOR4, TOP3A, SMCR8, HSP90B1, PTBP1, HEATR1, RNH1, KLF9, ODAD1, CKAP2L, SPG21, TRNT1, ATP6V1H, FAM3C, ITFG2, UTP6, PGRMC2, MBD6, MRPL2, KLC4,
PDSS1, SLC3A2, SRP54, RBM19, TMED7-TICAM2, TMED7, GDI2, FAM227B, DTWD1, UBA6, ZDHHC5, WDHD1, SOCS4, PDE12, GTPBP6, RNF34, KAT7, ARHGAP35, HNRNPF, ZCCHC7, VGF, SLC39A8, ZNF565, PCNT, C21orf58,
UBE2V2, TSNAX, ING5, PKD1, HK2, AKAP11, UCHL3, COMMD6, SKIC2, NELFE, RABL2B, ACAP3, FAM174C, PPIL4, CACUL1, CHFR, SPSB3, DDX49, COPE, TRPC4AP, DDX41, LMLN, DRC9, ACAD9, SOD1,
ARFGEF2, ZNF324, PPIB, GFM1, IVNS1ABP, SQLE, ATR, UBE2S, ESYT1, CYTH2, ZNF146, RTF1, PUSL1, BOD1, MITF, YIPF3, POLR1C, CELSR3, VPS26A, COXFA4L2, MAPK1, U2AF2, WDR59, HEMK2, SAE1,
ATAD3A, UQCR11, SPATA24, MVD, RPS5, PEBP1, VPS16, PCED1A, ZNF367, AP3M1, PDCD11, ATP5MK, WDR20, ABT1, RLF, ATP6V1G1, AK2, ZNHIT6, VAC14, THADA, CLTC, MVB12A, PPP4R3B, RAB4A, DKC1,
SLC25A36, EYA3, PTPN23, ATF7-NPFF, ATF7, STARD9, SRFBP1, COLEC11, CDK5RAP3, FBXL13, ARMC10, NOPCHAP1, PUM3, AFG3L2, TBC1D25, ZFPL1, CDCA5, ZNF891, ZNF10, HIBADH, TMA16, GTF2A1, RCL1, LUC7L2, KAT2B
